gga-miR-6705-5p
Gallus gallus, miRDB v6.0

Method: targets predicted by MirTarget, scored from 50 to 100; a score above 80 is most likely real

Predicted targets, score 80 to 90 (42):
CA8, CD274, CIMIP1, COMMD10, CSMD1, DCUN1D3, DIP2B, DKK2, DLG5, DNAL1, EXT1, FBLN2, FRS2, HMP19, IPO7, JAKMIP2, KERA, LOC419080, MAP9, MEOX2, MLC1, MSL2, NTRK2, OSBPL6, PAK1,
QSER1, RIF1, RMI1, RNF24, SERPINE2, SIK3, SLC38A9, SMCHD1, SSBP2, ST8SIA3L, STARD4, TCP11, TNPO1, XKR6, ZC3H12C, ZCCHC2, ZER1

Predicted targets, score 90 to 100 (16):
ADGRB3 ATP9B CGRRF1 CRISPLD1 FAM3C IREB2 LYN MBNL1 NAP1L1 PLEKHG4 SLC35G1 TFCP2L1 UBE2D3 UTS2B VSTM2A VWA9

Transcript models since retired from RefSeq, score 80 or more (37):
XM_015279485, XM_015284688, XM_015284690, XM_015276104, XM_015273600, XM_015284689, XM_015276895, XM_004949811, XM_015286928, XM_015293564, XM_015276314, XM_422162, XM_004949075, XM_424482, XM_015298628, XM_015287081, XM_015280436, XM_015283699, XM_015287083, XM_015300112, XM_015294823, XM_015276313, XM_015277030, XM_015276312, XM_015280856,
XM_015279477, XM_015298231, XM_015280618, XM_015276311, XM_015298229, XM_015284687, XM_015287082, XM_015277386, XM_015287084, NM_001031443, XM_004949076, XM_015276578
